GO term: negative regulation of mononuclear cell migration
Species: Mus musculus
Database: Gene Ontology annotations
Description: Any process that decreases the rate, frequency or extent of mononuclear cell migration. Mononuclear cell migration is the movement of a mononuclear cell within or between different tissues and organs of the body.
Identifier: GO:0071676
Synonyms: down regulation of mononuclear cell migration; down-regulation of mononuclear cell migration; downregulation of mononuclear cell migration
Parent terms: is a negative regulation of leukocyte migration; is a regulation of mononuclear cell migration
Regulates: negatively regulates mononuclear cell migration
Child terms with annotated genes: negative regulation of monocyte chemotaxis (6); negative regulation of macrophage migration (11); negative regulation of lymphocyte migration (15); negative regulation of monocyte extravasation (1); negative regulation of dendritic cell chemotaxis (1)
Aspect: biological process
Evidence codes: IEA electronic annotation; ISO sequence orthology

Genes annotated directly (2):
- Ifnb1 (interferon beta 1, fibroblast): involved in, ISO
- Slit2 (slit guidance ligand 2): involved in, IEA; ISO

Further genes annotated to more specific terms (29):
- Padi2 (peptidyl arginine deiminase, type II)
- Ptger2 (prostaglandin E receptor 2 (subtype EP2))
- Il27ra (interleukin 27 receptor, alpha)
- Mia3 (MIA SH3 domain ER export factor 3)
- Apod (apolipoprotein D)
- Grem1 (gremlin 1, DAN family BMP antagonist)
- Klrk1 (killer cell lectin-like receptor subfamily K, member 1)
- Ripor2 (RHO family interacting cell polarization regulator 2)
- Cd200r1 (CD200 receptor 1)
- Akt1 (Akt serine/threonine kinase 1)
- Plcb1 (phospholipase C, beta 1)
- AI182371 (expressed sequence AI182371)
- Cd69 (CD69 antigen)
- Nbl1 (NBL1, DAN family BMP antagonist)
- Cd200 (CD200 molecule)
- Ccn3 (cellular communication network factor 3)
- Lrch1 (leucine-rich repeats and calponin homology (CH) domain containing 1)
- Adtrp (androgen dependent TFPI regulating protein)
- Stap1 (signal transducing adaptor family member 1)
- Hc (hemolytic complement)
- Mmp28 (matrix metallopeptidase 28 (epilysin))
- Slamf8 (SLAM family member 8)
- Cyp19a1 (cytochrome P450, family 19, subfamily a, polypeptide 1)
- Dusp1 (dual specificity phosphatase 1)
- Wasl (WASP like actin nucleation promoting factor)
- Mif (macrophage migration inhibitory factor (glycosylation-inhibiting factor))
- Gcsam (germinal center associated, signaling and motility)
- Emilin1 (elastin microfibril interfacer 1)
- Ccl2 (C-C motif chemokine ligand 2)
